Transcription factor: Antp (Antennapedia)
Species: Drosophila melanogaster
Database: TFLink, small-scale evidence

Targets (6):
- Antp (Antennapedia): DNase I footprinting,inferred by curator [ORegAnno,REDfly]; PMID 20965965, 26578589, 2903553
- Dll (Distal-less): electrophoretic mobility shift assay [REDfly]; PMID 20965965, 27058369
- pnt (pointed): electrophoretic mobility shift assay [REDfly]; PMID 28715417, 20965965
- sna (snail): electrophoretic mobility shift assay [REDfly]; PMID 20965965, 29225023
- ss (spineless): electrophoretic mobility shift assay [REDfly]; PMID 20965965, 20727877; electrophoretic mobility shift assay [REDfly]; PMID 20965965, 20727877
- tsh (teashirt): DNase I footprinting,inferred by curator [ORegAnno,REDfly]; PMID 7555708, 26578589, 20965965
